Organism: Caenorhabditis elegans
Source: UniBind robust binding sites
Method: ChIP-seq peaks with a well-placed motif match, within 500 bases of a transcription start site

Genes with a site, most supported first (1547):
glrx-10, grh-1, bre-4, Y73E7A.1, Y51F10.4, grif-1, tbca-1, nsun-4, F23C8.8, F23C8.14, Y54E10A.6, Y47G6A.18, rab-8, D1037.1, unc-89, B0041.5, B0041.12, elpc-1, xrep-4, stam-1, ari-1.3, C10G11.17, ubql-1, VF15C11L.1, VF15C11L.2,
unc-14, T22C1.14, linc-58, lin-10, ngp-1, cdc-5L, mog-7, tgs-1, C17E4.15, cel-1, npp-14, K10C3.13, strl-1, F10G8.11, F55A3.6, hmr-1, W02B9.3, Y53H1B.2, rrf-2, tba-2, tads-1, vps-28, scpr-1, gpap-1, Y54E5B.5,
fbxc-54, F23F1.5, K10B4.3, fbxa-162, trpl-5, pqn-42, ZC239.13, C17F4.2, fbxc-50, lido-15, gst-9, rfip-1, B0034.8, B0034.16, gldc-1, C56C10.14, C56C10.15, mir-8192, F10E7.11, cdc-42, alfa-1, rpa-1, ltd-1, K02C4.7, rpl-10L,
ints-11, ifg-1, M110.3, zyg-9, hgap-2, dnj-23, 21ur-13301, jun-1, egg-3, saps-1, ooc-3, prel-1, smc-6, coa-7, ash-2, nosr-1, ippk-1, ceh-100, vps-2, tiar-2, F18A11.8, F18A11.10, spe-18, F08G2.10, efhd-1,
usp-14, Y54E2A.4, ppm-1.G, dagl-2, fbxa-63, fbxa-33, ZC47.8, fbxa-37, fbxa-79, cri-3, npp-9, F59A2.5, rilp-1, C32A3.5, C46F11.5, C36A4.10, C36A4.14, C36E8.10, dnj-16, pelo-1, R74.7, F43C1.7, ugt-62, sel-5, cdka-1,
gars-1, R02F2.1, F56D2.5, dnc-2, bcl-7, rpt-3, brc-2, inf-1, 21ur-13014, F57B9.3, pars-1, ran-2, 21ur-11860, ZC262.13, sup-5, B0523.6, ZK632.10, Y70G10A.1, hat-1, atx-2, Y39A1A.27, ran-1, K01G5.11, K01G5.12, W05B2.8,
his-72, Y49E10.36, R02D3.8, lem-4, Y55F3BR.11, C54E4.4, ama-1, ZK185.5, ubc-9, dpf-5, 21ur-4977, 21ur-1908, 21ur-13594, ddi-1, sup-36, drh-2, C17H12.32, C17H12.35, rpc-1, mob-3, pmk-3, D2096.7, C33D9.13, C33D9.8, T11B7.2,
D1046.15, F49C12.12, daf-15, uba-1, iars-1, allo-1, dnc-1, lsm-7, F12F6.1, F58B3.6, F38H4.15, sqst-1, C08F11.13, 21ur-2161, 21ur-4995, 21ur-10990, 21ur-9934, fbxa-98, 21ur-4267, 21ur-5399, 21ur-7616, 21ur-11135, C08F11.16, Y57G11C.36, coq-3,
ari-1.4, 21ur-2237, 21ur-13994, 21ur-10205, 21ur-6721, 21ur-11966, 21ur-7423, VY10G11R.3, 21ur-1465, 21ur-148, 21ur-10975, mel-46, lsy-13, srp-2, Y50D4B.10, rab-1, C39F7.7, tank-1, F16B4.2, nhr-117, zig-11, F59A7.8, comt-3, nhr-56, F54E2.1,
cyp-33C8, K09D9.1, C49G7.7, irg-2, C49G7.10, abhd-5.2, Y58A7A.3, Y58A7A.4, Y58A7A.7, Y58A7A.5, Y58A7A.8, cest-32, seip-1, R01B10.7, W06H8.15, snb-1, F27B10.t1, F27B10.3, srp-6, F25E5.5, srr-10, clic-1, F26D11.12, sptl-2, srp-8,
acl-14, E02C12.12, F36D4.5, rop-1, T28B11.4, T28B11.17, T28B11.18, F17C11.21, F17C11.24, C45B11.2, F35B12.15, R31.7, nhr-154, rad-50, tbb-6, istr-1, scc-3, abcf-1, zip-5, frm-10, C06B3.7, rfc-1, gst-38, skr-3, fbxa-108,
Y37H2A.14, C08E8.4, C25F9.2, linc-28, C25F9.16, Y43F8B.17, Y38H6C.9, fbxa-150, unc-96, F49H12.2, ntfc-1, F52B10.3, aqp-7, mai-1, C18B2.4, F46H6.11, tmyb-1, sek-3, F55D1.1, egl-13, T22B7.12, T22B7.17, cyp-43A1, C14F11.11, svh-2,
F41B4.3, sid-5, K08A8.4, K08A8.8, ZK154.6, eef-1A.2, M60.11, C35B8.3, ttr-38, ZK899.9, F44A6.7, F44A6.8, cdk-11.2, mig-15, nhx-5, yap-1, F52D10.7, F52D10.9, F52D10.11, F52D10.12, F54F7.11, ucr-2.1, nmat-1, C52G5.5, C52G5.9,
tre-4, F15A2.13, pab-2, F16B12.4, M163.13, M163.15, tmem-184, nipi-3, K09E9.4, K09E9.9, cas-1, K02H8.4, F53G12.8, F53G12.9, imb-3, pqn-59, taf-4, cutl-13, Y65B4BL.3, Y34D9A.8, vps-4, smg-2, Y48G8AL.19, Y92H12BR.4, F37F2.2,
F37F2.4, pghm-1, egl-30, C53H9.4, spe-48, spgt-1, phb-1, rpl-27A, Y37E3.27, mcm-4, F23C8.13, did-2, Y23H5A.2, Y71F9AL.21, nxt-1, cogc-3, Y71F9AM.7, arx-7, riok-1, zip-4, spg-7, crn-1, ftn-2, lin-59, unc-108,
T21E3.2, aars-2, dhc-1, eif-3.H, ubr-4, ain-2, ptps-1, T04D1.2, kin-35, M04F3.4, rpl-41.2, ift-20, spe-5, mtm-1, fbxa-145, F48C1.6, tent-5, rpl-19, 21ur-12380, ubl-5, gpaa-1, C06A5.3, simr-1, rnf-1, ints-1,
T09B4.3, ech-1.2, C10G11.12, C10G11.14, C10G11.15, nmtn-1, ipgm-1, let-607, T23B3.9, syp-4, H27M09.5, H27M09.6, H27M09.7, sem-4, plin-1, nuo-6, tofu-5, mstr-1, hpo-11, xpa-1, R06C7.6, bub-1, lin-61, C15A11.2, T28F4.1,
T25G3.3, capg-1, 21ur-12960, ego-1, 21ur-14981, T23G11.7, gld-1, T22C1.6, eif-2beta, vacl-14, scbp-2, T02E1.2, nol-16, fitm-2, cutl-8, sin-3, D1081.3, T01H8.6, T01H8.7, fer-1, syp-3, F39H2.3, snpc-4, rsbp-1, W10D5.5,
mel-26, pyk-1, F25H5.8, ent-6, rab-5, uggt-2, C17E4.14, skr-1, K07A1.3, lin-53, nra-2, rsl-24D1, rpl-14, eat-16, C16C2.7, C16C2.8, ocrl-1, gfi-2, F26E4.4, tba-1, T23H4.t1, F10G8.10, nubp-1, ZC247.6, F37D6.3,
ndk-1, cert-1, ubc-25, B0205.13, nfs-1, daf-16, spt-16, F55A3.2, cdk-9, hxk-2, rab-11.2, exo-3, rbm-3.1, M01G12.9, M01G12.8, M01G12.7, E03H4.8, pri-2, F08A8.8, gale-1, W05B5.1, C01A2.1, W05H12.4, atg-4.1, Y87G2A.16,
agef-1, Y105E8A.20, Y105E8B.11, ero-1, Y54E5A.5, K05C4.2, F39B2.13, kin-1, rrn-3.1, sftb-6, luc-7L3, etr-1, ubxn-3, alg-2, T07D3.12, R07C3.13, fbxc-41, fbxc-57, fbxc-6, F47F6.13, F47F6.15, Y57G7A.5, fbxc-19, linc-46, F43C11.8,
mir-72, F33H12.7, T05A8.2, K12H6.6, nhr-88, Y25C1A.8, chil-24, sdz-35, F39E9.10, dnc-3, fbxa-24, C16A11.4, C16A11.10, C01F1.5, B0304.10, tsn-1, F10G7.9, F41C3.8, F10G7.10, R05F9.14, smc-5, 21ur-11529, F09E5.8, mog-5, fbxl-3,
cal-8, rab-3, C18A3.13, R12C12.7, F40H3.7, F40H3.9, lin-23, T25D10.4, K03H9.5, R05G9.1, H43E16.1, ssup-72, C44B7.18, clhm-1, znf-598, fust-1, linc-107, cnep-1, haf-2, kcc-3, srd-52, B0495.7, C06A8.6, C06A8.16, T01H3.6,
ire-1, ran-3, C26D10.3, F49E12.8, F14E5.2, T13H5.8, stc-1, rabi-1, K08F8.12, egli-1, arrd-3, gsox-1, C07E3.10, eif-2A, mnk-1, R166.10, cdc-48.1, C06A1.9, D2089.8, mix-1, R06F6.12, cyn-4, copz-1, R03D7.13, nuo-1,
rpl-36A, C09H10.11, C09H10.13, samp-1, pigm-1, B0491.6, metl-1, ngat-1, dnj-13, F54D5.18, F54D5.22, pcs-1, F07A11.1, gfat-1, F07A11.9, F07A11.4, din-1, ZK20.8, ZK20.9, sfxn-1.4, tars-1, Y17G7A.3, tpi-1, Y17G7B.18, pqn-87,
Y57A10A.37, Y57A10A.39, C44C11.t2, Y38E10A.22, Y38E10A.t1, Y38E10A.31, Y46G5A.34, clec-62, wago-4, F58G1.2, Y38F1A.11, F18A11.11, lec-1, F15D4.5, E01G4.3, Y48E1B.3, lin-38, fbxc-23, ing-3, W07G1.25, lem-2, bop-1, Y54G11A.3, lin-7, elof-1,
Y54G11A.17, tbc-20, W01D2.3, W01D2.8, nhr-61, Y53F4B.14, arp-1, Y53F4B.54, Y46E12BL.2, Y46E12BL.9, F40G9.5, Y55B1AR.2, T19C3.11, tag-267, tag-266, fbxa-59, R06B10.7, BE0003N10.t1, fbxo-11.2, exc-6, fbxa-50, Y82E9BR.5, snf-6, mtg-1, Y22D7AL.6,
Y39A3CL.15, ddp-1, Y39A3A.4, Y48G9A.9, T20H9.6, fbxa-66, W04B5.3, 21ur-12499, Y71H2AM.6, daf-2, H06I04.5, mec-12, ral-1, lias-1, ben-1, C46F11.4, linc-82, C14B1.3, cyp-25A4, 21ur-14909, R10E9.3, glb-11, tif-1A, C36E8.11, har-1,
wht-3, xbp-1, srpr-1.1, R07E5.16, cku-80, idhg-1, F35G12.5, T23F11.7, T23F11.10, clp-2, emb-5, F17C8.12, F17C8.13, twk-6, tag-325, rom-1, rpb-8, srpr-2.2, R144.16, srpr-2.1, mog-3, disl-2, T24G10.2, pst-2, rbm-26,
arf-1, Y37B11A.3, alh-9, cct-6, rabn-5, ubq-1, nop-1, C16A3.6, F28F5.4, prk-1, yju-2, rps-21, 21ur-10581, 21ur-7304, hmgr-1, eco-1, akap-17A, lig-4, C07H6.2, mfsd-6, ncl-1, ZK112.14, mab-5, rpl-35, F54H12.10,
cit-1.2, spcs-3, bath-42, tsp-2, F10E9.17, unc-116, rfp-1, R05D3.8, pqn-96, F42H10.2, ess-2, fli-1, pdhk-2, K02D10.1, famh-136, ZK637.14, ZK643.2, ZK643.5, F59B2.3, nac-2, cls-2, C40H1.7, K04H4.12, pir-2, baf-1,
bre-3, dars-1, ctr-9, ced-7, ubc-7, cdk-1, iff-1, rmd-1, cbp-1, sqv-3, vha-1, riok-3, ZK632.15, ZK632.11, dhhc-4, ZK757.7, F40F12.9, alx-1, K03H1.18, K03H1.19, T20G5.9, cul-1, epg-6, W09D10.5, rib-2,
tbb-1, cey-4, vps-50, rsa-2, obr-1, tba-7, T28D6.10, T28D6.13, T28D6.15, Y41C4A.32, immp-1, Y56A3A.41, dolk-1, Y79H2A.3, Y75B8A.7, Y75B8A.39, zip-1, glrx-5, Y111B2A.12, hut-1, mrg-1, spcs-2, unc-25, ubq-2, frg-1,
Y43F4A.t1, Y43F4A.t2, Y43F4A.5, Y43F4A.6, nud-1, lis-1, T03F6.3, kel-3, aldo-1, W06F12.7, dbn-1, intk-1, sma-10, rps-24, W03G1.5, F41A4.t1, F41A4.3, linc-159, C09E9.1, clp-7, cmk-1, F55A8.3, F52C12.2, tdpo-1, Y48A5A.3,
test-1, C54E4.5, epg-9, Y69A2AR.45, 21ur-15059, Y54G2A.74, Y54G2A.36, Y54G2A.68, Y54G2A.69, W08E12.7, vha-19, otub-4, B0212.t1, B0212.7, Y37E11B.1, Y37E11B.11, Y37E11B.16, kgb-2, Y37E11B.10, Y37E11AM.3, M02B7.2, algn-14, bris-1, F28F9.15, Y24D9B.1,
rpl-7A, set-21, Y24D9A.9, chat-1, R08C7.17, R08C7.19, F29B9.11, K08F11.6, H06H21.37, eif-1.A, Y9C9A.8, Y9C9A.111, 21ur-13487, 21ur-7514, W03F8.4, 21ur-5540, 21ur-7011, 21ur-9495, 21ur-11647, B0273.1, B0273.111, drp-1, fem-1, mir-228, 21ur-6620,
21ur-9840, T12E12.44, 21ur-7222, 21ur-11124, 21ur-3962, 21ur-15028, 21ur-13885, 21ur-6692, 21ur-10524, 21ur-11931, 21ur-9870, 21ur-8345, 21ur-10371, 21ur-3216, 21ur-3556, 21ur-5578, 21ur-7043, 21ur-401, 21ur-10742, 21ur-10255, B0350.67, B0350.80, B0350.74, B0350.83, pqn-22,
21ur-4315, ugt-19, 21ur-2987, 21ur-10477, Y73B6BL.29, paqr-1, H34C03.18, C17H12.2, C17H12.30, C17H12.33, cogc-2, C34D4.4, skr-16, R13A1.1, F42C5.9, F42C5.14, F42C5.16, B0496.1, his-60, dif-1, ima-3, warf-1, sucg-1, mvb-12, ntl-4,
npp-27, C49H3.4, dnc-4, Y42H9AR.4, hgrs-1, C07G1.14, nucl-1, K07H8.14, D2096.5, nap-1, D2096.14, tag-77, T28C6.8, rad-54.L2, D1046.16, mppb-1, aly-2, rpb-12, wnk-1, idh-1, copb-2, 21ur-15550, C28D4.10, sna-2, C47E12.10,
C47E12.12, 21ur-13674, sars-1, C47E12.2, F44D12.17, F44D12.18, 21ur-12634, cyb-1, orc-5, T11G6.5, hars-1, T11G6.2, let-70, B0035.15, B0035.19, edg-1, F54E12.2, rpl-34, ppm-1.H, 21ur-13227, F08G5.3, F08G5.t1, F08G5.18, F08G5.19, dpy-26,
igdb-2, 21ur-7439, F53B2.8, cul-6, T23B5.3, srf-3, K08D8.7, dli-1, exos-4.1, tin-9.2, fask-1, unc-30, csn-6, Y38H8A.2, Y45F10A.7, rpl-18, rpl-29, lin-66, mir-52, Y37A1B.333, Y37A1B.335, nkcc-1, 21ur-4929, 21ur-10747, 21ur-11721,
21ur-7934, F02H6.t1, 21ur-2298, 21ur-3160, 21ur-5470, 21ur-5535, 21ur-15409, F02H6.72, Y67A10A.2, 21ur-4233, 21ur-4467, 21ur-2439, 21ur-5610, 21ur-1593, 21ur-15574, 21ur-6116, Y57G11C.3, mrps-7, 21ur-10291, 21ur-5629, eps-8, 21ur-4204, 21ur-2557, 21ur-7632, 21ur-6436,
21ur-10310, 21ur-6057, 21ur-724, 21ur-1330, 21ur-3501, 21ur-10558, 21ur-12789, 21ur-15480, 21ur-13072, 21ur-8144, 21ur-8275, 21ur-9808, 21ur-5643, Y41E3.21, 21ur-7518, 21ur-6408, 21ur-9633, qars-1, 21ur-4212, 21ur-449, 21ur-132, 21ur-12023, gtf-2H4, ntl-11, 21ur-4225,
21ur-1261, 21ur-10433, 21ur-8326, 21ur-10890, 21ur-9015, 21ur-14027, 21ur-8889, 21ur-10547, Y105C5A.1268, Y105C5A.1272, 21ur-413, 21ur-827, 21ur-2753, 21ur-2953, 21ur-7941, 21ur-1987, 21ur-5239, 21ur-4416, 21ur-473, 21ur-11220, Y65A5A.2, 21ur-8731, 21ur-3686, 21ur-3220, 21ur-2542,
21ur-8735, 21ur-6357, 21ur-6500, 21ur-4508, 21ur-695, 21ur-1016, 21ur-10049, 21ur-10483, 21ur-12401, 21ur-7940, 21ur-4151, 21ur-2656, 21ur-2101, 21ur-15147, Y116A8A.150, 21ur-6245, 21ur-15661, 21ur-8401, 21ur-14413, 21ur-8657, 21ur-6079, itsn-1, eelo-2, F11E6.6, DC2.5,
F33E11.3, lipl-5, nhr-212, nhr-131, pei-2, R09A1.3, C39F7.5, Y46H3C.6, gly-7, mrpl-39, Y32G9A.15, lbp-9, cyp-33C7, nhr-183, W02G9.4, C36C5.15, str-63, T24A6.7, T22F3.2, H10D18.1, H10D18.5, cyp-34A8, cyp-35A4, C49G7.12, Y45G5AM.3,
Y45G5AM.7, Y45G5AM.9, figl-1, mcm-7, gmpr-1, fipp-1, rft-2, K03B4.1, tam-1, pqn-51, K11D12.14, ugt-51, C10G8.t1, C10G8.9, hpo-15, syp-2, C24G6.8, cox-16, C18C4.17, CD4.18, CD4.19, C14C11.1, C53A3.1, mir-253, F44E7.14,
F44E7.15, F44E7.5, F44E7.13, ZC250.4, cpi-2, F17A9.4, fbxa-178, bcl-11, F13H6.9, hpo-19, dpy-11, F46E10.13, egl-46, K11G9.11, K11G9.12, dlst-1, W02F12.11, Y57E12AL.1, Y57E12AL.6, mys-1, C13F10.1, F10G2.11, C37C3.9, anr-36, C37C3.16,
C37C3.18, srsx-3, Y97E10AR.6, vars-1, snap-1, phf-30, F45F2.10, vps-60, B0507.3, B0507.2, unc-23, F21C10.3, spas-1, lron-2, ZK682.8, T11A5.8, wdr-20, C08B6.18, ZK856.14, 21ur-13198, F15H10.10, F22E12.9, F22E12.12, ppm-1.A, F25D1.10,
F25D1.11, T28B11.1, T28B11.19, mre-11, wdr-5.3, irld-6, T04C12.18, T04C12.23, T04C12.28, erfa-3, math-33, K10D6.7, T19B10.15, ape-1, F46F3.6, F46F3.15, syx-5, F55A11.1, mif-2, pkc-1, F10C2.3, C27A7.5, rskd-1, srh-16, srpa-68,
srg-45, F23H12.3, F28C1.14, W04D2.8, inx-11, W04D2.7, W04D2.14, C15C8.7, inft-2, C34B4.2, C26E1.7, C50B6.3, srx-125, ifbp-1, T10G3.1, C56A3.4, C56A3.5, tbcb-1, letm-1, F20G2.9, swan-2, T08G5.11, T08G5.18, par-1, F47B8.3,
C15H11.1, 21ur-13977, gnrr-2, C15H11.12, C15H11.16, nxf-1, C15H11.11, dhs-22, F23B12.4, C47E8.4, unc-112, set-5, haf-7, rin-1, C48G7.4, W06A7.12, otub-1, unc-76, T09F5.1, T09F5.12, sri-7, T06E6.15, C06B8.2, fbxa-69, F54B8.4,
F14H3.15, fbxa-144, oac-7, F13A7.11, srh-142, cpl-1, F09C6.3, ifas-2, fbxa-44, efl-1, srz-94, T19C9.8, fbxa-129, Y26G10.t2, Y26G10.t3, usp-50, fbxa-106, Y37H2A.16, C08E8.2, Y17D7C.6, Y17D7B.2, Y39B6A.34, F21D9.4, F21D9.9, F21D9.10,
C25F9.14, Y43F8B.2, 21ur-10786, Y116F11B.6, linc-81, Y113G7B.14, Y38H6A.t1, F48F5.7, rpl-8, calf-1, B0250.15, Y38H6C.13, Y38H6C.23, pha-4, T03D8.6, R04A9.6, ile-2, trap-2, lgl-1, ZC13.1, ZC13.11, vpat-1, C52B11.5, acly-1, Y59E1B.t2,
Y59E1B.5, lsy-2, crn-4, dhhc-9, glr-7, F52H2.13, F52H2.t2, F52H2.10, C09B7.5, F25H10.2, F25H10.5, F55F1.2, kin-29, mir-249, ztf-13, C15C7.10, F40F4.10, sox-4, C02F12.t1, C01C4.5, C16B8.t2, C16B8.t3, C16B8.8, ZK470.11, vha-12,
cest-26, asb-2, dgk-2, rhi-1, C07A12.9, C07A12.11, C07A12.12, pqn-65, T13H2.6, T13H2.8, mfsd-12, tmem-135, dnj-14, tsp-14, set-30, apl-1, C31H2.7, C31H2.13, zig-6, T03G11.15, C25F6.13, C25F6.17, sym-3, F46G11.t1, F46G11.t2,
F46G11.11, F46G11.14, F13D11.20, W06B11.8, hog-1, C15H9.4, T13C5.6, C14F11.14, C14F11.24, C14F11.27, fah-1, glr-8, C56E10.3, mdl-1, sgca-1, pdi-6, C36B7.4, ZK867.12, ttr-59, C07D8.6, K08A8.30, apy-1, unc-98, F08C6.18, pcyt-1,
F26A10.4, F26A10.23, stn-2, F27D9.9, ref-2, ZK154.5, ZK154.8, R03G5.8, latd-1, C39D10.t2, C39D10.17, C18A11.1, M60.4, tbc-18, mec-10, utx-1, F53A9.1, C48C5.t1, C48C5.t3, C48C5.6, C24A3.2, C24A3.14, linc-22, vav-1, C35B8.6,
oga-1, B0272.3, memb-1, ZK899.t1, ZK899.10, gap-2, C11E4.8, lec-8, C17G1.5, C17G1.14, ZC373.2, W07E11.1, W07E11.7, oac-14, F09B9.8, unc-115, dyf-6, M79.11, M79.14, clc-1, F38B2.3, F38B2.4, nlp-57, pek-1, F48C5.3,
F48C5.5, F48C5.7, F48C5.8, F48C5.4, F48C5.6, F52D10.13, T04F8.7, C40H5.t1, mir-239.1, C34E11.9, C34E11.20, F54F7.6, sma-5, linc-142, lep-5, C52G5.2, C52G5.t1, T14G8.5, ppk-3, mob-2, linc-34, col-184, H06A10.t1, H06A10.3, F18H3.1,
pugs-3, F54B11.5, C40C9.t1, C40C9.6, hlb-1, meg-2, meg-1, C31E10.t1, C31E10.10, arrd-25, ceh-37, 21ur-12110, kola-4, C11H1.7, F23D12.t1, F23D12.t2, H01A20.2, F54E4.12, F54E4.16, F33C8.7, F33C8.8, F33C8.9, wshc-2, T04C10.7, flwr-1,
F20D1.13, F20D1.15, fbxa-97, pkhm-2, C02D4.5, C02D4.15, C02D4.16, Y15E3A.15, mocs-1, mrp-3, F09C8.2, F09C8.4, eat-17, F22H10.2, aak-2, aakg-2, F52G3.6, K02H8.5, cnp-3, F10D7.5, nhr-1, T23E7.6

Transcription factor: cebp-1 (CCAAT/enhancer-binding protein homolog 1)
